Set: SJSA1
Species: Homo sapiens
Database: Harmonizome dataset DepMap CRISPR Gene Dependency
Link: https://depmap.org/portal/cell_line/ACH-000748
Set type: cell line
Association: gene-cell line associations by sensitivity of cell line to gene knockdown
Measurement: relative cell proliferation

Genes (255):
UBE3B, SELPLG, ZNF605, KRT3, CCER1, KRT76, ASB8, LTA4H, KRT1, OR10AD1, HMGA2, PCCA, KRT77, DTX3, KIF5A, TMEM119, B4GALNT1, HAL, INHBC, PIP4K2C, APPL2, OR51G2, ACSM2B, CTDSP2, DEFB113,
MBD6, AVIL, CPM, DDIT3, LDHAL6B, ARHGAP9, GPR183, KRT79, BTBD10, OS9, RAB20, SLC15A1, RANBP17, CCDC184, MED12L, PRDM15, ZNF227, EPYC, CLYBL, PRAMEF4, PFKM, GLI1, OR11L1, OR52K1, DNAJC24,
OR6C2, OR51D1, TSPAN31, OR2AP1, OR4D11, OR4C6, GPNMB, MAP4K2, SLIT2, RPS6KB2, AGAP2, C6orf62, OR11A1, CYP27B1, EEF1AKMT3, OR4C11, BMP8A, MS4A13, PBOV1, LDHC, SGO2, EFEMP2, UFSP2, CD300E, CATSPERH,
EFCAB6, ESYT2, ZNF736, FBXO42, OR1L8, ACCSL, KLF13, OR2A25, MRAP2, HOXB2, OR10T2, TAS2R16, SLC22A11, CCR1, BHLHE23, OR10A2, ZNF766, TAF3, CARMIL2, SIPA1, DCTN1, THAP12, BST1, E2F7, NOMO2,
SGCZ, TSFM, KRT6C, OR5I1, LMNB1, SEC11A, ZNF562, DGKI, PRKN, KPLCE, FBXO46, CASP2, CLDN8, CIMIP4, FOXD4L5, SHOC2, OR6C1, WDR4, INHBE, LARP1, OR52H1, MPHOSPH6, IER3IP1, TRIM49B, SYT6,
AWAT1, ODR4, UGT2B17, TNFSF14, CD300LB, AASDHPPT, CMTM7, USP17L13, HLA-DQB1, PPIG, TMSB15A, SENP7, CLEC18A, PPP2R5B, NRAS, PLA2G2E, TNFRSF25, TMEM167A, AMN1, SLC67A1, DNAJC5G, PKD2L2, TRMT6, ZNF808, C11orf21,
CHST13, MEGF11, DMWD, SLC6A18, SCGN, SLC41A2, HSPA1L, GRIA3, SELENOP, DPH5, CSN3, CCDC6, PAPOLA, OR6B1, CDIN1, CAP2, E2F5, DLX4, TRMT61A, PYY, OR52N1, ATP23, OR8H2, ENPP5, C18ORF21,
OR14J1, PLCH2, MPDZ, ZNF208, EIF5B, UTP14A, RPGRIP1L, SEMG2, OR2M5, SNX2, ADAMTS9, GSTA2, TIGD3, NKAPD1, IL1R2, NHERF2, PTCHD4, OR2AT4, MFHAS1, ADAT2, KRTAP9-1, OR2V1, ETFRF1, PARN, OR5L2,
METTL2A, C11orf24, CDS2, DOK6, IFTAP, FLRT2, LZTS1, FAM167A, USP17L10, H2BC17, HHLA2, SZRD1, CADM3, TESMIN, BET1, OTOP3, CHRM1, LPAR6, BEND5, SVEP1, CCDC60, PRPSAP1, KYAT3, OTOS, MS4A4A,
ABCA10, LCORL, RNASEL, HEATR3, FIS1, LCE2D, HSF2, NKD2, TAF1L, TLL1, PRAG1, SLC13A1, NIPSNAP3A, PF4V1, ATG2A, TLNRD1, WFDC11, PRDM10, OR10A7, CCL8, PGCKA1, CABP5, PCSK5, SPATA20, UFC1,
CD52, DNAAF8, STK17A, TSPAN12, NECAB2
